Disease: Progressive supranuclear palsy-predominant parkinsonism syndrome
Species: Homo sapiens
Database: Orphanet rare diseases and associated genes
Description: An atypical variant of progressive supranuclear palsy (PSP), a rare late-onset neurodegenerative disease, characterized by prominent early parkinsonism (tremor, limb bradykinesia, axial and limb rigidity) rather than falls and cognitive change. Over the years, patients ultimately develop clinical features characteristic of classical PSP. Neuropathological characteristics includes tau pathology and neuronal loss in specific brain areas, especially in the subthalamic nucleus and substantia nigra. The tau pathology is less severe than in classical PSP.
Identifier: ORPHA:240085
Parent terms: is a Atypical progressive supranuclear palsy syndrome; is a Rare parkinsonian syndrome due to neurodegenerative disease

Associated genes (1):
- MAPT (microtubule associated protein tau): major susceptibility factor
